GI262866
Homo sapiens, Probes & Drugs

Targets (12):
- PDXK (pyridoxal kinase): inhibitor; biochemical pActivity 6.3
- ERBB2 (erb-b2 receptor tyrosine kinase 2): biochemical pActivity 6.58
- CAMK2D (calcium/calmodulin dependent protein kinase II delta): inhibitor; biochemical pActivity 6.41
- RIPK2 (receptor interacting serine/threonine kinase 2): inhibitor; biochemical pActivity 6.03
- EGFR (epidermal growth factor receptor): inhibitor; biochemical pActivity 6.97
- ACOX1 (acyl-CoA oxidase 1): inhibitor; biochemical pActivity 6.08
- CAMK2B (calcium/calmodulin dependent protein kinase II beta): inhibitor; biochemical pActivity 6.41
- MAPK1 (mitogen-activated protein kinase 1): inhibitor; biochemical pActivity 6.21
- FN3KRP (fructosamine 3 kinase related protein): inhibitor; biochemical pActivity 6.12
- MAPK14 (mitogen-activated protein kinase 14): inhibitor; biochemical pActivity 6.11
- STK16 (serine/threonine kinase 16): inhibitor; biochemical pActivity 5.93
- CAMK2G (calcium/calmodulin dependent protein kinase II gamma): inhibitor; biochemical pActivity 6.41
